Gene set: Abnormalities, Drug-Induced (part 3 of 3)
Species: Homo sapiens
Database: Harmonizome dataset CTD Gene-Disease Associations
Link: http://ctdbase.org/detail.go?type=disease&acc=MESH:D000014
Set type: disease
Association: gene-disease associations by manual literature curation
Measurement: association by literature curation

Genes, continued:
CYB5R3, UGT2B15, ITGB4, ALDH3B1, RPL7, CXCR1, IFI44, PCTP, ALDH18A1, IFIH1, PMEPA1, SP3, LGALS8, PON3, FIGNL1, ESRRG, NR0B1, IL16, GPSM2, ART4, SLC66A3, RFFL, FANCL, CHCHD3, RPL7A,
MRPL19, NIF3L1, CPA2, CD99L2, EEA1, AHCTF1, KLF3, STAMBPL1, GNA11, CUX2, ATP6V0A1, ME2, SLC27A4, MOXD1, FOXO4, CCNI, PGM2, GIT2, APCDD1, PRPF19, NCK1, KISS1R, CDK14, STX2, MAGED1,
CXCL6, NDUFA1, DNAJC1, NAGK, SH3BGRL3, PEX13, USF2, RAB10, NUP54, TNRC6B, SLC6A4, ATP6V0E2, TMEM14A, GOSR1, FYB1, SEMA3A, CCR9, LAP3, DDX18, ATF7IP, LAMTOR2, DSTN, LDB3, CAPN6, RNF144B,
YPEL2, PDE5A, ACAT1, EXO1, NOTCH3, FANCI, TRMT2A, TAFA5, GREM1, GALNT4, SNX17, CYGB, B3GNT7, GNG10, CPNE4, SERBP1, LHX9, DENND1A, SALL4, CAMKMT, KCNK6, NOC2L, LPAR4, ATL3, SLC7A6OS,
EIF3J, NUP62CL, CDC14A, UROS, STN1, BOLA1, SH3GL1, VPS50, MSI1, RNF8, LARP1, PCGF1, SPNS2, IMP4, DOLPP1, ARPC1A, LRRC8B, USP21, CD99, MYT1L, RAB11FIP4, PHKA1, CCDC126, RNF181, PHF13,
SCEL, CLINT1, KCNA1, ABLIM3, SLN, WDR12, CRADD, KLK8, AGXT2, CTBP1, AMOTL2, MRPL49, CLPX, GNG2, WNT2B, PCF11, IPO5, KCNJ16, ITPK1, KIF18B, ANXA8, RDH10, ASGR2, GRIN2D, KIF2A,
CCDC85B, RAP2B, RYBP, LDHD, QPRT, ISCA1, PITPNM1, ELAVL2, NKX2-5, TLE3, PLCB3, CARMIL1, LAT, ST6GALNAC2, GLIPR2, DYNLL2, TMCC1, RUFY3, AGPAT4, HDHD3, PI4K2B, TNPO1, TNFRSF1B, PCSK6, WWOX,
CALU, DLG1, GK, CRIP1, FBLN5, CMBL, ALOX12, RBBP6, VEGFD, TBL1XR1, SLC25A5, MASP1, CSF3, RNF166, CDNF, ZNF702P, BRAF, CEP44, RFESD, FAAH, EFCAB14, SOX1, LIX1, TSPYL3, SPRR2E,
HLA-B, NFKBIE, PLA1A, LAPTM5, GAS2L3, TESC, DPH5, WWP1, PLPBP, MYADM, LRRN3, SERINC1, H2AZ2, RPRM, BAG4, FZD6, PARG, SCN3B, PPFIBP2, TK2, USPL1, PFKFB2, CPAP, ETV1, GNAL,
HIPK3, UBA7, UBE2K, NR2C1, CORO1C, FABP6, GABRA5, XCL1, SLC15A4, GJB3, PHB2, RNF14, DNAJC5, WASL, MAX, FAABTP, HEBP1, CDS2, TAPBP, RPL27, ELOVL7, SEMA4A, SEPTIN3, ELP4, PLAC9,
CHRNA9, AARD, WNT7B, DNAJC11, MBOAT2, TM9SF1, NEUROD4, TOR2A, STAP2, RNF5, GNRH2, ALYREF, MRPL53, DDO, SYDE1, SEPTIN5, DPF2, EIPR1, HAPLN3, PCBP3, MIR375, OSGEP, SH3D19, VDAC3, MCRIP2,
ATP23, AK7, PDCL, ILDR2, RNF126, ESYT3, PHKB, TESK2, ADAM23, SLC35E1, CDC23, MED6, FBXW2, EDEM3, DCBLD1, YOD1, ENPP4, TMEM59L, RC3H2, PWWP3B, ARGLU1, STXBP2, ORC5, EXPH5, SLC4A1,
ALDH5A1, CSAD, DMBT1, MMP8, SGMS1, DNAJA2, PRDX3, MT1L, ART3, IFT88, SAMD4A, ABI1, KCNA3, CPA1, PRMT2, RFC1, FJX1, AUTS2, KRT16, MCTP1, ABHD6, IPO4, ATL2, LIMK1, SAR1A,
UAP1, GALNT7, GALT, PABPN1, SDC3, MYL7, NOVA1, PFDN5, DNASE1, CA8, CHTF18, HSD3B7, IRAK3, HOMER2, RFK, BOP1, EIF2AK4, GASK1B, MPRIP, RRAGD, ACP2, FRK, PACSIN2, HR, GTF2IRD1,
FGF7, CHAF1A, CHAF1B, APLN, MDH2, KLK1, BMPR2, TBPL2, KIF11, CHST5, ZFP42, TRIM8, AGAP3, PINX1, DSC1, TMBIM4, POU1F1, EDA2R, DYNC1LI1, HS3ST2, SSU72, CDC50B, NOP58, SLC8A3, NENF,
RSPH1, SLC37A2, STOML2, PPP2R3C, LRRC56, ISG20L2, IL11RA, GTF2E2, PCDHGC3, SNRNP35, YIPF3, DPH2, CALCOCO1, ZFP90, MRPL11, GLT1D1, SCRN3, TMEM205, TMEM62, SALL2, RNFT1, CNOT12, ZFAND2B, STT3B, DCAF12L1,
CMTM3, ZMYND19, TAF6, ALG9, ITPRID2, NAP1L4, MT1F, FAM117A, MLKL, POFUT2, PPP4R4, SSH2, TMC6, IL2RB, KCNE4, EHBP1L1, FBXO6, RNF44, FGD5, RAE1, GGNBP2, IPO13, DPF3, PRRT1, CNOT3,
GYG1, SPATA2L, CNIH4, CAPN9, GRAMD1C, PRDX5, LXN, PPT1, MPC1, PBLD, ANAPC1, RGS8, DOCK9, SFRP4, PPP1R14B, FXN, MR1, SAMHD1, ATP5ME, ARMCX3, GRIK5, KIF14, EEF1B2, TMED10, JCHAIN,
COQ3, SLC16A2, NME3, IFNAR2, GPR155, DEDD, COL4A3, NEO1, RPS12, MFSD2A, MARS1, PTPRN2, MSH3, FH, NDUFV1, SRPK1, RPL24, TMEM106B, CALM3, BDH1, VKORC1, ADH7, EIF4A2, WSB1, TES,
NLGN2, WNK3, RIC8A, NPIPB3, ITGA9, ALPP, ACSS1, DNPH1, ITGB7, SPEF1, SH3BGRL, QSOX2, ETNPPL, POLE3, HLTF, ARIH1, CMTM5, PIP4K2A, DDX1, TYK2, REV1, MXD3, SESN3, ADAMTS19, RASGRF1,
TUSC3, RUVBL1, GABPA, DZIP1L, LZTFL1, BCL7B, DEGS1, PKP4, GCDH, MN1, DDB1, SAP18, DDX46, ZDBF2, RPS11, RPS16, CSDE1, PIK3CB, ZNF385D, SPRR2G, TSEN2, RIPK4, PHF20L1, GLT8D2, AARSD1,
NELFB, LONRF2, ZBTB33, KIAA0930, FAM184A, VHL, ERCC5, MED1, ERGIC3, DLGAP1, NTN1, POLR3D, KIF9, CCL25, STAB1, LY75, RABL3, MIR93, PRR15L, SLC7A3, CHAD, HAND1, PRDM16, MFSD6, OLIG3,
PAX7, NDUFS6, POMP, ANXA10, CYYR1, ZBTB22, SDR16C5, NDP, MRC2, TMPRSS3, IK, NFASC, CRCP, RILPL1, IPMK, FUT2, ABCB7, ANKMY2, TSEN54, ALKBH7, HDAC11, GAL3ST1, MORC4, UNC93B1, FAM120B,
USP39, DAZAP1, PLEKHH2, NDFIP1, NUDT21, MDH1B, SLC44A3, NUDT18, PPP1R8, NDST2, ADCK2, PRPF39, ZNF207, PIGW, GAPVD1, MTMR9, ENY2, CNOT2, ASPNAT, CTDSPL2, EDN3, SLC25A25, MX2, BCAR1, LAMA1,
LAMA5, SULT1B1, PDK3, CDC37, GTF2H5, RBM24, SCN9A, PTPN22, SPRED1, MRAP, OSM, SRRM2, PRP4K, GMDS, GABPB1, CELSR2, INPP5A, WDR26, GMPPB, NPTX1, KCNE2, EML2, EHBP1, NCF4, CELF1,
SUCLA2, SCAMP1, NTHL1, ASRGL1, RLIM, APC, ALPI, YWHAB, CIDEC, GNAQ, CSRP2, GREB1, RNF4, ASIC1, GCNT3, ADCY9, QPCT, CTSZ, FXR1, ABCB6, CHCHD10, KIF3A, APBB2, POLR3K, AQP2,
PCYT1A, SF1, FGF12, GALNT10, SDHC, EVL, VAMP1, TIAM1, RPL41, GPATCH4, CLOCK, GOLGA8A, DENND2C, SAMSN1, RASA4, LYL1, RABAC1, STAMBP, RFLNA, BRWD3, UBL7, DENND4A, ZHX3, MEPCE, PUM2,
CD8B, OSTF1, NAGLU, LOXL4, CYP4A22, SPTB, AFF1, TASOR, HMGN5, ETNK2, GNAT2, LYVE1, HCCS, FREM1, ACVR1B, FBXL7, CD6, AKAP17A, MIR222, MIR26B, MRPL3, C1QTNF3, NUB1, STAC3, TAF13,
RAB34, GRAMD1B, SSBP4, MAGEE1, MKRN1, LEPROT, ESYT1, ACSF2, METTL27, TMEM54, GSAP, UBAP2L, EIF3D, THEM4, PIF1, SLC19A3, SPIN1, SETD7, SURF6, ABI3BP, FAM89A, NUDT16L1, B3GALNT2, MTERF3, EML1,
LARS1, OSBPL5, TRIM35, PIGK, PYCR3, POLR2L, RPH3AL, LRRCC1, OVOL1, ABHD15, CCDC88C, STX16, CYSLTR1, ESRRA, MITF, PTPN13, HDGF, BAIAP2, NHERF2, MAN2B1, MFN1, VIPR1, CLEC2D, ACAD9, FXYD1,
POLR1B, DCTPP1, COX15, GNAT1, KCNJ5, IFI44L, ZDHHC2, DEPDC1B, CISD1, NDUFS3, PSME3, FURIN, CD70, PDCD6IP, NCAPH, TCF19, NTRK1, SYCP2, ATP8A2, PGCKA1, SSNA1, COMMD9, ASXL3, MMAA, DLX3,
IFFO2, KLK9, NOAZFP, KERA, PITRM1, SOWAHB, NEUROG2, PNMA8A, KLF17, CADM2, C11orf52, CCDC134, ABCG1, NR4A3, BCL2A1, AKR1D1, PCNP, LHPP, HACL2, MIR15A, P2RX3, TUT4, ISL1, GTF3C1, TLL1,
RESP18, RSBN1, APPL1, SEC22B, ANKRD13C, DDX52, TUB, FLII, BICDL1, CCNB1IP1, ATP6V1F, RTCA, RBBP5, RNASEH1, HDGFL3, MYT1, LDB1, KLHL14, GTF2H3, SYNGR2, SNRNP200, RSF1, DDX25, SH3GLB2, NSD3,
CNTLN, KRTCAP2, PTRH2, TMEM204, KLHL9, PTTG1IP, GNG3, TAF5, KANK2, IRF2BPL, CCDC28B, UBR1, XPO7, XPOT, TET1, POLR1A, RPP25, SENP7, NUDCD1, RLN1, STRADA, TDRD3, SDF4, HDHD2, IMP3,
KHSRP, OLIG1, REPS1, SS18, KRCC1, RAB18, TUT7, RELL1, CCDC117, RTKN2, REXO2, HMCN1, ING4, NHLRC2, CENPP, RANBP9, MTMR11, SMC5, ARMC8, GPRASP3, BEX3, PAQR9, SLC31A2, EFHD2, JAK3,
EBF1, TRPM4, CDC27, PLA2G1B, STAG2, RAPH1, PARP14, TNFRSF8, MLEC, AKT3, FGD4, KDELR2, IL12RB1, RTKN, RAB3B, APOBEC3B, CLDN3, IL7, PNPLA6, ADAM10, SLC25A33, GALK1, IL13RA2, PRRX1, MAP2K7,
LGALS7, TUFT1, SLC39A6, CACNA1H, SLBP, KLF11, PYCR1, ACOT4, AASS, CBFB, RAD18, USP1, SMAD1, NUF2, GATA2, H1-4, STYXL1, KCNMB1, PANX2, SAP30, GPC6, MRPS2, FRYL, TLNRD1, HOXA4,
CTSF, TREH, POLR3G, URI1, VPS29, SV2A, CERS6, CSPG5, TMEM53, MRTO4, FUT1, MGAT3, GPAT4, UBR5, MAP4K2, TFCP2, FILIP1, ORMDL2, RIOK2, BSDC1, RASIP1, RNF38, RAC3, GNPNAT1, DLL4,
HYCC1, CA14, SNX1, BCL7C, BCL7A, NCBP1, TEC, MRPL50, MICALL2, PLXDC1, IFT74, SERPINA12, QTRT1, CDH6, MED27, PLPP5, AKAP7, EPM2AIP1, SVEP1, PTPRB, LRP12, SIN3B, NPNT, RABEP1, DERA,
TMEM41B, MRPL38, PPM1E, PPM1M, METTL6, NOB1, TAF12, CMKLR1, TSPAN6, RASD2, DOK1, GGTA1P, ERCC2, GABRB1, TRPC6, SERPINB8, FANCC, PDE2A, MMP11, CD34, GTPBP2, KLF12, PRKCQ, CDC42BPA, PCP4L1,
YPEL5, MARCHF11, ZNF48, RNF121, TPSG1, CCDC112, KLHDC4, ZFP41, MXRA5, BPI, MTG1, ZNF532, BLOC1S3, TPPP, RETREG2, CACNG1, BRINP1, SELENOI, THAP7, KHNYN, BTN3A2, SNX22, ARHGAP6, TCF20, RBMS2,
TSPAN11, DNASE1L1, BAHCC1, TMEM50A, CRTAC1, APOO, C4orf33, NUDT22, HMG20B, GINM1, TDRKH, ATF7, MOSPD3, BCDIN3D, CDT1, OSMR, SAA1, CAPZA2, IGKC, HOXC6, CPEB4, ERGIC2, DAG1, PXYLP1, CDIPT,
RPAIN, KIFC2, UBE2R2, CEMIP, MUC13, ENTPD4, SUCNR1, WDR47, SCFD1, DYNC2LI1, LAPTM4B, POLD4, SOWAHC, ARFGEF1, IFI16, PRRX2, COL22A1, UBR7, FAM114A1, KIF18A, CASK, PUS7, GTF2A2, IFT57, RDH16,
PRPF18, STRN, EXOC2, KMT5B, EFS, IKZF2, TCEAL1, EIF1AY, RASSF8, RASSF7, DDX27, ADAT2, ENSA, KLHL28, TRAF3IP2, ABHD14A, GPLD1, SEC61B, FN3K, RCHY1, USF1, BLZF1, SMARCAL1, PRPF31, SLC26A3,
GRHL3, SCAND1, RNF11, EIF2B1, MYBL1, RAB43, PTPRH, CALCB, MRPL1, STXBP5, HAP1, EID3, AMY2A, KCNT1, TCF25, MRPL30, ARPC5, FRY, LTV1, TTC7B, DAP3, USP47, MCUB, STMN3, CLDN15,
MYO5C, MSANTD4, ATG9A, CCIN, SLC7A1, IL7R, SCN1B, PDPN, CBX3, CUX1, GRK3, CD82, NCEH1, UTRN, ITGB3BP, XAF1, NDRG4, SLC12A1, HIVEP2, RAB30, MAP3K14, DONSON, TCAP, SOS2, GTF2H2,
DMRT2, SNED1, CLEC4F, FZD3, CARD6, CGA, PGM5, DSPP, MICA, TXNDC17, GALR1, MRPL20, HECTD1, UCP3, FCGBP, HEMK1, PDE1B, UNC5C, PCSK4, CDADC1, KLHL13, MOG, CHST11, MIR155, WBP1,
PHF3, PCMT1, POLR3B, NOP53, TBC1D15, TP53BP2, CERS5, RAB40B, PLSCR2, TRIP6, ACVR2A, WDFY1, LPAR6, LDLRAD4, SPTLC3, CCNY, SLC66A1, KCTD5, GET1, WNK4, DHTKD1, HACD2, MYO9B, NDUFB7, PPP2R3A,
LEFTY1, PEX16, IL17RA, AP1M2, CLSTN2, TSGA10, CRBN, HOMER3, SYBU, VANGL2, SOX7, SEC61G, VPS41, PLEKHO2, ARF5, FAR2, PPIL3, PRR13, DNMBP, OPN3, TOR1AIP1, FASTKD2, DOK2, BCAN, TMEM106C,
MYH4, UFD1, APOC2, TMED2, CALB2, PTPN3, SLC51B, DNAJA4, COX17, TRPV2, ADHFE1, TLR1, MIR135B, HPS6, PCDH20, GPHA2, NOP2, ZNHIT1, SYTL1, ATXN7L3B, SLC35E2A, TMEM222, NTMT1, TMEM245, C1orf54,
ZDHHC12, STON1, MVB12A, UPK1A, CNRIP1, INAVA, FAM135A, ZNF423, SFR1, SLC35C1, LAYN, HHATL, ZNF365, AZIN2, IFT38, NFXL1, CAMK2N2, PRSS27, SPAG6, ZBTB26, ZFYVE27, TRIM41, FAM89B, FBXO7, NPRL2,
STAU1, BMP8B, CXXC1, DDX41, CELF5, VMA22, PCLO, DDX49, TELO2, MTMR3, NTPCR, FOXK1, AP5M1, TSPAN9, TBC1D30, MGAT4A, TUBGCP2, UBA52, EMB, DLX2, CHRNA2, TSLP, EXOSC2, DHRS7, TNFRSF9,
MARCKSL1, SLC25A3, AJUBA, ATP6V1D, CRY1, SUMO1, FAM107B, SFTPA1, SYT5, TRPC4, TRPC5, ST7, SPAST, MOK, COL27A1, LHX8, PRUNE2, DCTN1, EED, PCDH17, ZFTRAF1, VANGL1, PMM2, FBXL5, COL11A2,
DNAJC21, PTPA, NDUFAF4, EIF3I, DENR, MAP3K3, LHX1, EXOC3, EXOC4, DNAJA3, DR1, GTPBP1, PCGF5, ATP8B2, GBA1, FBXO3, PLXNB1, MED17, FRMD8, NRAP, SUZ12, ANKRD22, RENBP, PLVAP, NAAA,
NHSL1, OPCML, CLSTN3, PPM1H, PCSK1N, SUGT1, CAPN7, YIPF5, MDC1, ATRN, KCNJ11, PFKFB1, TNFSF4, PTGFR, RIDA, LY86, CD274, KDM3A, SACS, ABCG8, COX4I1, ALDOB, FCGR3A, DUSP13B, GAS2L1,
CDC42EP1, OSR1, RIN1, NAPEPLD, RAPGEF6, CDK2AP1, LSM6, RYK, LIAS, MRPL16, SLC22A23, HNRNPM, ERO1B, KLF1, DLL3, ZC3H13, PHC3, PSPC1, PIK3C2B, AHSA2P, SLC38A10, DDX50, GNB4, FOXG1, EPPK1,
IRX1, OPHN1, CCDC90B, RBP2, EPHB4, TMEM39A, CDC73, DBNL, NMNAT1, QTMAN, IGHM, RAB21, C1GALT1C1, PPTC7, ZBTB44, MIR146A, LYST, TXNDC5, PRMT3, ARID3A, NECAB1, ENPP5, RCOR1, AP1B1, MTNR1A,
MTMR7, CREB3L1, ELOA, SOCS6, PRG4, STX12, ST6GALNAC4, HBG1, VPS13D, BLOC1S6, CHIC2, COPS4, REC8, SMYD2, PPCS, PXK, CLASP2, MDN1, MRPL23, SESTD1, ELK4, SPSB2, CDC50A, GPS1, SHARPIN,
ZNF676, NHP2, REG3A, H4C3, COPS7A, ADAMTS8, LAMP1, FLT3LG, CAVIN4, DHRS13, HNRNPA0, RNASEH2A, LTA4H, CBX8, DCAF4, SFSWAP, COL21A1, SYN1, NSUN7, KIF26A, TMX2, APRT, TTC38, SLC10A3, BCR,
C1orf21, HCST, BAAT, GULOP, USP20, GRHL2, NKX3-1, SNRPC, IL1RAPL2, NIPA1, PARS2, LEPROTL1, OVOL2, RECQL5, BAALC, APOBEC3G, NR1D2, ELP5, ELP3, CHCHD4, INTS12, NR2C2AP, ASTN1, NOL4L, RFX1,
CCM2, ABHD17B, TLCD2, LRRC3B, SNX18, NRSN1, STAP1, YIF1B, SH3BP5L, USP28, LYRM2, MOB3A, C1QTNF7, MON1A, MIGA1, DYNLT2, ABRAXAS1, CNIH1, VMP1, NNMT, ERCC6L, TTN, RPN2, KCNQ2, ARID1A,
FXYD5, ABCF1, MEOX2, SLC17A2, RPL18A, KCNA4, SIPA1L1, ZNRF1, PDCD10, TIGAR, RAB8A, KAZN, RNF146, NDUFB9, ARHGEF26, PNKP, ADAMTS7, CD5, HLCS, AKAP5, TM6SF2, DMTF1, FAM43A, KAT14, ORC6,
ORC4, SRGAP2, FBXO21, NDN, ASH2L, TTC23, GLT8D1, SLC7A6, RIN3, PLCL2, CHRNA6, TMEFF2, GPBP1, DNA2, ATP6V0A2, FBXO31, HIP1, WDR72, TWF1, ARID5A, STEAP2, SUMF1, CHD1, CHD9, CDK12,
PRPF40A, MED10, TTL, NANOS1, IMMT, AKT1S1, MLLT10, AKAP8, BICD2, IL27RA, CSN3, L3MBTL3, NUTF2, LYPLAL1, OLR1, ITGA7, IREB2, SGO1, CARTPT, RPL27A, CCPG1, FGL2, BMF, ABCC9, PCDHB15,
CXCR2, RNASEK, ZNF235, DRC11, CLEC4M, JPH4, KIAA0408, NUDT17, CCDC174, MTX2, FOXJ2, MORC2, RPH3A, CASP5, CES3, PPP1R42, POU2F3, PCNT, SHANK3, DVL3, KRT2, TMEM259, RAP1GAP2, FGF11, CYP2W1,
HOXB8, SHB, GPR20, HES4, ISM1, GMEB2, CDX2, CFAP184, TCF23, BARX1, GNGT2, LRRC27, VPS13B, OBSCN, ADSL, CDC42EP2, ZNF655, TRIM9, LYPD1, MLYCD, SDCCAG8, AGAP1, PLCL1, TRAK1, TRPC4AP,
CR1L, CSRNP2, XK, SNX33, GNL3L, CLEC4D, SLAIN2, MPND, PCYOX1L, RBFOX1, NUP98, UBE2D4, FBXO34, RNFT2, KRT12, ARL10, ARHGEF6, SLITRK1, TPK1, MED23, CELSR3, SLC66A2, GRIK3, MYNN, BCAP31,
POPDC3, SNX19, OTX2, EFR3B, CENPW, KANSL2, RNF32, GORASP1, SUMF2, SPN, SDK1, MRPL28, RNF138, CHD4, CIART, RRP1B, TMEM127, MCOLN2, RTN4IP1, SNRNP25, GIMAP1, KDM6A, PHKG2, DOCK6, MED12,
BATF, PLCH1, GJB5, GFOD2, MREG, SOX12, TTC39B, MUC2, THAP3, LYPD6B, GLYR1, SLC6A2, PLEK, PIGY, CDK5RAP2, CTBS, ASPHD1, PTPRU, EIF4A3, TNFSF13B, RHOBTB2, NUP205, TMEM178A, STIMATE, ZPR1,
ZMYM4, FMO4, HEYL, FAM149B1, GPR37, ZNF521, BRIX1, TGIF2, ZKSCAN3, AURKAIP1, PINK1, BMP1, APOC3, RAP1A, SMC1A, ABCC8, PPP2CB, NEIL1, DAPP1, FPR1, SPCS2, BEX1, SMPD2, TSPAN12, DCX,
CBLL1, INSM1, IGSF9, P2RX5, P2RY14, RAB5B, WDR45, RCOR2, AP3M1, KCNS3, EFHC1, CLK3, UFM1, IPO7, IRF2BP2, LARP1B, GNB3, AMPD2, RNF34, SPHK2, GDE1, ERP44, GFPT2, EIF6, ASB13,
RAB3A, NIP7, RCL1, DNER, ROBO4, AKAP10, RNF213, DNAJC7, CUL5, PCBP2, TRMT1, PSME2, POLD2, ZMPSTE24, TRIP12, BZW2, FKBP3, MCFD2, BMPR1B, SRSF5, CASP10, ART1, MIR210, ENHO, SLC25A21,
ARSL, ZNF45, SLC25A6, LDLRAD3, RMDN1, SORCS3, ALOXE3, TMEM208, ACKR2, HNRNPUL1, MACC1, AAMP, TBC1D22A, COL26A1, SHC2, EPN1, MIR141, SCYL1, RING1, SLC41A1, USP40, CHST9, CASQ1, TMUB1, SAMD5,
CCDC106, PSMG2, VPS53, DPM3, SPATA2, SIGIRR, DHDDS, POF1B, RSPRY1, ALPK3, PISD, ZFP64, WDFY3, SLITRK6, PLEKHH3, SMG7, DPY30, MAST3, EXOC7, MCPH1, NOVA2, PTK7, PCGF2, COX10, ASCC2,
SPOCD1, LRCH1, PDCD2L, N4BP3, SLC26A6, ADAMTS3, ZBTB5, MIER3, VSX2, MYOT, PIWIL2, GPSM3, TMEM192, ZNF608, TRIM31, CIP2A, CTSK, KBTBD4, CCDC77, TMEM209, DDX51, CPED1, SLF2, SLC18B1, RTTN,
HCAR3, RPE65, UBA2, XIST, CDCP1, RAMP3, STX6, NKTR, TOR1A, WASF2, ADH1B, AMHR2, TACR3, SMPX, PCSK1, WNT10A, NACA, TCEAL9, CBX1, HPN, MAMDC2, PSMD3, RSL1D1, LIMS1, MT1H,
RCC2, GNB5, SLC25A23, COPB2, RASSF5, B3GALNT1, TM6SF1, MBD4, NPHP4, MTMR4, RERE, LRR1, PLEK2, BCO2, PTPN1, AGXT, ERO1A, TG, FGF10, TRPV4, SLC30A3, SYCP3, RAB6A, SPART, MIR22HG,
PXMP4, STT3A, BCKDK, RPL35A, NPEPPS, CTDSPL, CILK1, MPP7, MTHFR, DDOST, PCDH9, SNX5, SNRPA1, TRIAP1, CD46, STXBP6, OXR1, BAZ2B, GPHN, FOXC2, GCA, RPS9, PLEKHA2, SNU13, PRPSAP1,
TCOF1, MPZL2, TAF9, SNN, PRODH2, MYO7A, PPP1R15B, SAA4, ITGAX, TMEM185B, GPR83, SPRYD4, TRMT44, CASTOR1, DNTT, PRAF2, LAPTM4A, THADA, ERICH1, NEK8, ADAMTS12, RNASE2, C1D, SLC5A12, E4F1,
SHC3, GNPDA2, CNNM4, BEND5, DARS2, BTBD9, LRRN4, DYNLT2B, NPTXR, NR6A1, LRRC4, DCP2, EPHA8, HPSE2, TLCD5, MFSD12, DGCR6, TM2D2, LETMD1, SMNDC1, PAQR4, PRR5L, NPAS3, ZC3HAV1L, DDX59,
GALC, TRAF7, RPP21, MICAL2, NUDT12, TTLL5, WDR54, CA1, RSPO1, ATG14, BHLHE22, CYB561D2, CPNE2, SYDE2, HEATR6, HMGXB4, ARID3B, MIR380, FHIP2A, ZDHHC16, H2BC12L, GSPT2, ZBTB14, POLR2D, NAA35,
SF3A3, RANBP6, CNOT1, THSD7A, GPR87, USP46, NEURL2, CWF19L2, CYTH2, GTF2A1L, DNAI4, WDR74, SREK1IP1, TSFM, LDLRAP1, FGFBP3, PDIK1L, ELAPOR2, DENND4B, SHBG, PLPP4, FNDC11, SPAM1, TMEM170A, BACC1,
STYXL2, ANKRD35, ASB12, LCTL, VSTM2A, FIZ1, ASPA, EEIG1, THYN1, GLG1, SPATA7, SMAD9, ADNP, EIF4E2, EPX, LRIG3, STAG1, MC2R, KCNE3, CACNB3, TFB1M, SLC30A2, TMF1, BTC, TMEM176A,
HEATR1, HPCAL4, SMN1, YES1, NDUFS2, SNRPN, PRKAG2, ARL5A, PLEKHA1, SCAMP5, RPL28, ANO1, GTF2B, STX11, YPEL1, APH1B, SBK1, TAOK3, METRNL, H2AZ1, HRH3, GLA, LCP1, HLA-DQB1, RPL12,
HLA-DQA1, CASP8AP2, WFDC1, GHRH, ATOX1, ASPG, KCNJ4, TMEM176B, IRF5, PGLYRP1, SLC1A6, MMAB, ADIPOR1, KCTD15, NIT1, TRERF1, NDC1, SLC27A3, NXF1, EPSTI1, SNTG2, BTD, AGTRAP, GTF3C2, PPP2R5E,
CUL1, TIFA, TRIOBP, SEM1, PHF11, MT-ND3, UTP18, PCLAF, MIR638, SERPINB5, NSMCE3, DCTN2, UGT2B10, AHSP, BRF1, SLC35B4, GPD1L, PPT2, ZNF91, ELAVL3, TXNRD2, GC, CEP83, UBN1, HDDC2,
AOAH, CPXM2, TRAPPC1, UBE2J2, SNW1, SAFB2, KRT6B, EPB41L4A, TMCC2, POLDIP2, TTBK2, SLC68A1, ANGEL2, FITM1, XYLT1, ABCD1, GRIP1, BMERB1, ARHGEF16, PJA1, SLC25A44, GLUD2, SEMA6C, MED24, CLIP2,
NUBP1, C1QTNF2, C1QTNF1, CCDC120, MYL10, USP42, MCM3AP, SPG21, IFT56, HDDC3, ARL6, TRAPPC9, GTF3C6, CAMTA2, HOXD9, TBC1D10A, FAM50A, RFX7, FLVCR2, STK11IP, FNIP2, ZNF385B, TBCB, WAC, MAST2,
PGBD5, ROGDI, ZC3H7A, CPSF3, MYL6B, UBE2F, YLPM1, ZBTB46, DNAJC8, ATP13A3, ASPHD2, BCL9L, ERI1, ARHGAP8, POLR2B, ANKIB1, COL23A1, TRMT5, WIPF3, STARD7, PM20D2, TOE1, TBC1D31, FECH, RFC4,
BEX2, SLC17A7, SLA, SEL1L3, KLC1, RNF128, WDR4, HNRNPF, QDPR, MEN1, PKD2, GGPS1, SMARCE1, RAD21, PIN1, NBR1, CD302, ST8SIA2, NKD1, ITIH5, LGALS9, SGO2, BMAL2, WSB2, ATP8A1,
SUV39H2, TREM2, CYB5R1, ICA1, SUB1, ARID2, TMOD1, ESPL1, MTF1, CHRM5, MUTYH, CMA1, TIAL1, LSAMP, FCRLA, AQP11, SEC14L1, SEL1L, NPHS2, PCYT2, DARS1, RNF7, MNS1, ATP1B2, RPLP1,
ATG12, DPEP1, WNT3A, FOXA3, CD200, RBPJ, PEMT, ADAMTS4, REXO4, SSBP1, PDE1A, C1QL3, MOCOS, SPRY1, DLEU2, PANK1, POU4F1, SCRIB, WWP2, IP6K3, PCP2, SNHG8, TMEM132A, TM9SF4, B4GALT7,
BPIFA1, ACTR1B, TRIM29, CEP41, CIZ1, HLA-DPA1, B3GALT1, BSN, HCRTR2, ORAI3, PPP4R3A, PAX5, RAB17, WHRN, THAP11, LMAN2, ATG2B, TMEM229B, SLC25A17, MTMR2, DTX1, SRGAP1, ARL8A, ARX, TRAPPC6A,
LRRC28, ZNRD2, TSPAN17, HOXA7, KLHDC8A, USP12, CYP4X1, RHBDD3, TCTA, MAB21L1, MRPS14, MKRN2, CSNK1G2, PAQR3, VTCN1, PRKAR1B, SYNRG, ANGPTL7, XPO4, MAFA, METTL21A, RNF39, RNF114, LGALSL, KLHDC8B,
TSEN15, AIFM3, RAP2C, EBAG9, PGAM5, CD1D, FRMD3, AAK1, POLR2H, SCYL3, AMZ2, BAZ2A, ITPRIP, METTL5, SLC41A3, RPL7L1, SMTNL2, L3MBTL2, TRIM39, RGMA, PTPDC1, IGFALS, KRT1, ADRA1D, EFEMP1,
POLD1, CLASRP, UBASH3A, WDR91, GLB1L3, LRRC4B, PEAK1, NMUR1, LEMD1, ZFP2, ANO2, CLDN17, CES4A, FCHSD1, MIRLET7G, FYB2, AP1G2, UNC5D, KCNA7, DYNLT5, YBEY, C3orf70, ALKAL2, GATC, PEAR1,
ZNF281, KLHL36, SLC49A3, XKR4, INKA1, MRGBP, UBE2QL1, CRHR1, CXCL11, PIDD1, DDX39A, SLC39A1, SP7, SLC26A1, SRI, JARID2, DAB1, YRDC, RAD51B, CYP46A1, ATP6V0D2, RETREG1, FRMD6, OAS2, SNAP25,
EEF2K, TLR3, MIR221, SELENOF, LRFN3, CD72, NKAIN1, PCSK7, ADCY4, PWP1, CUZD1, GLRX5, SOWAHA, TFG, TFAP2B, SCGB2A2, ZNF165, SS18L2, BTF3L4, SBF1, SLC44A5, VPS26A, SFXN5, ATXN7, HES3,
KLRD1, PATZ1, CMKLR2, CYP26C1, RALGPS1, OLAH, TFEB, COG8, PRR7, ARFIP1, MRAP2, LSM11, ST6GALNAC6, TECR, ANKFY1, DDI2, KCTD10, TAF4B, RUSC2, TPPP3, TEX10, KCTD20, KLHDC10, F2RL2, TMEM65,
HOGA1, UBE3C, MPV17L, AP2A1, NUP85, TSPAN31, EIF4E3, WDR75, EXOSC7, LPAR3, HS3ST3B1, LANCL2, SLC35E4, CORIN, HOXB1, DGKE, PSMF1, CHD3, PHPT1, U2SURP, DDX23, WWC3, RNF2, HYDIN, SHE,
ARHGEF19, SCAF4, CC2D2A, HBS1L, ORAI2, TRIL, CCDC69, DDN, AOPEP, MAP7D1, ZDHHC5, TMEM120A, CUTA, RBM18, TMEM144, GGT6, MRPL34, PPM1L, POP5, WDSUB1, FASTKD5, PRELID3B, WDR62, MTFP1, CC2D1B,
FKBP9, BEND7, MGA, STIM2, GTF3C4, MAN1A2, CCDC28A, AMDHD1, NOL7, HPDL, ADCK5, RGS9, SRSF10, FGR, KPNA3, UAP1L1, FLT4, ITIH1, TBC1D4, ESPN, CD163, DNM2, NDUFS5, SLC12A5, CREBRF,
GTF2I, ADD1, RAD54B, DSCC1, KPNA4, FGF18, WFS1, TPBG, COQ10B, DCLK1, CCR7, PRKN, ANLN, UOX, P2RX2, CBX7, RGS19, CYP2R1, FARSB, PDE3B, FNTB, BCKDHA, MAGI1, KIF5B, KCNK10,
COA7, OXSR1, MACIR, FMC1, TWNK
